Disease: nuclear type mitochondrial complex I deficiency 19
Species: Danio rerio
Database: Alliance of Genome Resources disease annotations
Description: A nuclear type mitochondrial complex I deficiency that has material basis in homozygous or compound heterozygous mutation in the FOXRED1 gene on chromosome 11q24.2.
Identifier: DOID:0112085
Synonyms: FOXRED1-RELATED CONDITION; FOXRED1-RELATED DISORDERS; MC1DN19
Parent terms: is a autosomal recessive disease; is a nuclear type mitochondrial complex I deficiency
Evidence codes: IEA electronic annotation

Associated genes (1):
- foxred1 (FAD dependent oxidoreductase domain containing 1): implicated via orthology, IEA based on FOXRED1 (Hsa)
